Gene set: Lichen planus follicularis
Species: Homo sapiens
Database: Enrichr library Rare Diseases AutoRIF ARCHS4 Predictions
Set type: genes associated with a disease
Resource: https://amp.pharm.mssm.edu/geneshot/

Genes (200):
CD37, CD53, APOBR, FMNL1, RAC2, FGL2, LCP1, ARHGAP45, NCF2, CFP, PILRA, FCER1G, IRF9, APOL3, FGR, ARPC4, LSP1, TEP1, ADAM8, SAMHD1, CD74, PLEKHO1, DOCK8, RIN3, OAS1,
CTSS, LYN, ADGRE5, TNFRSF14, STXBP2, IRF7, PTPRE, NOD2, PIK3R5, CD4, ARAP1, LILRB4, LGALS9, ITGAM, ARPC1B, ISG20, ALOX5, TNFRSF1B, BCL3, STAT6, EFHD2, LITAF, TICAM1, CASP4, NCKAP1L,
AOAH, NCF1B, PPM1M, MAP4K1, PTAFR, NRROS, HLA-DRB5, NFKBIE, WIPF1, TYMP, SYK, CSK, HLA-B, HCLS1, CCR5, IL10RA, ADA2, EHBP1L1, C3AR1, PARP14, HCK, RNF19B, HLA-DMA, WDFY4, CIITA,
PLEKHO2, MYO9B, PSD4, TRPV2, CORO1A, EMILIN2, DTX3L, HLA-DRB3, HLA-DPB1, NCF4, XXBAC-BPG246D15.9, ARHGAP30, MPEG1, THEMIS2, TMEM127, VASP, PARP10, HLA-DMB, TAP1, OSCAR, PARP12, CD86, IFI30, SHKBP1, CYTH4,
SECTM1, CCDC88B, CTSZ, HLA-DQB1, IFI35, WAS, TNIP1, ARHGAP4, SH3BP1, OAS2, PIK3AP1, MYO1G, SMAP2, STAT1, COTL1, TRIM22, PLCB2, PIK3CD, GBP2, SQOR, DOK3, HLA-DOA, MYD88, NFKB2, MX2,
SASH3, LILRB3, EPSTI1, RELB, HLA-DRB4, HLA-A, IRF5, RELT, CLEC10A, IFI16, STX11, NLRC5, CYTH1, HLA-DRB1, CYBA, ADCY7, CCR1, IRF1, PARVG, DHX58, PRKCD, ARHGAP27, LILRB1, TLR2, SIPA1,
SIGLEC9, RPS6KA1, SLC15A3, CD48, HLA-DPA1, DOCK2, GRN, PTK2B, LAPTM5, GNAI2, RUFY4, MOB3A, RASSF5, CTSH, FGD2, FERMT3, HLA-E, CD40, TFEB, TRIM25, UNC93B1, CLEC7A, GPSM3, LY75, TCIRG1,
HLA-DRA, MAN2B1, GMIP, PLEK, AKNA, PTPN6, SPI1, ADPRH, ARRB2, TYK2, NCF1, LILRB2, TYROBP, RUNX3, ELF4, PPP1R18, APBB1IP, MGAT1, RHOG, CSF2RB, ITGAX, FCGR2C, LAP3, RFTN1, NCF1C
